# parasitic protozoa infectious disease

Organism: Homo sapiens
Source: Harmonizome dataset GWASdb SNP-Disease Associations
Set type: disease
Association: gene-disease associations by manual GWAS curation
Measurement: genetic association by data aggregation from genome-wide association and other genetic association studies

A parasitic infectious disease that is caused by parasitic protozoa which are microorganisms classified as unicellular eukaryotes. (Human Disease Ontology, DOID_2789)

Genes (46):
- HBB (hemoglobin subunit beta)
- OR51F1 (olfactory receptor family 51 subfamily F member 1)
- OR51B5 (olfactory receptor family 51 subfamily B member 5)
- ABO (ABO, alpha 1-3-N-acetylgalactosaminyltransferase and alpha 1-3-galactosyltransferase)
- ATP2B4 (ATPase plasma membrane Ca2+ transporting 4)
- CDH13 (cadherin 13)
- POMGNT2 (protein O-linked mannose N-acetylglucosaminyltransferase 2 (beta 1,4-))
- ZNF804A (zinc finger protein 804A)
- DDC (dopa decarboxylase)
- NR1I2 (nuclear receptor subfamily 1 group I member 2)
- OR51E2 (olfactory receptor family 51 subfamily E member 2)
- MAST2 (microtubule associated serine/threonine kinase 2)
- DIS3L2 (DIS3 like 3'-5' exoribonuclease 2)
- SLC24A3 (solute carrier family 24 member 3)
- MTHFD1L (methylenetetrahydrofolate dehydrogenase (NADP+ dependent) 1 like)
- PLXNA4 (plexin A4)
- CNNM1 (cyclin and CBS domain divalent metal cation transport mediator 1)
- PRKN (parkin RBR E3 ubiquitin protein ligase)
- PLEKHA6 (pleckstrin homology domain containing A6)
- FAM53B (family with sequence similarity 53 member B)
- CIAPIN1 (cytokine induced apoptosis inhibitor 1)
- MAML2 (mastermind like transcriptional coactivator 2)
- STON2 (stonin 2)
- WWOX (WW domain containing oxidoreductase)
- MTMR10 (myotubularin related protein 10)
- MEIS1 (Meis homeobox 1)
- ARHGAP26 (Rho GTPase activating protein 26)
- HNMT (histamine N-methyltransferase)
- POLR2C (RNA polymerase II subunit C)
- STAC (SH3 and cysteine rich domain)
- TSHZ2 (teashirt zinc finger homeobox 2)
- HNRNPUL1 (heterogeneous nuclear ribonucleoprotein U like 1)
- OR13D1 (olfactory receptor family 13 subfamily D member 1)
- CHST11 (carbohydrate sulfotransferase 11)
- GABRG3 (gamma-aminobutyric acid type A receptor subunit gamma3)
- LRRTM4 (leucine rich repeat transmembrane neuronal 4)
- LOC648987
- RYR2 (ryanodine receptor 2)
- ZNF329 (zinc finger protein 329)
- HIVEP3 (HIVEP zinc finger 3)
- OPCML (opioid binding protein/cell adhesion molecule like)
- LOC400927
- LINC01587 (long independently transcribed non-coding RNA 1587)
- DCLK1 (doublecortin like kinase 1)
- DEPTOR (DEP domain containing MTOR interacting protein)
- ARHGEF37 (Rho guanine nucleotide exchange factor 37)

Link: http://jjwanglab.org/gwasdb/gwasdb2/gwasdb2/go_trait/DOID:2789
